Organism: Homo sapiens
Source: Harmonizome dataset DisGeNET Gene-Disease Associations
Set type: disease
Association: gene-disease associations curated from genetic association studies
Measurement: genetic association by data aggregation from genome-wide association and other genetic association studies

Genes (30):
BCS1L CLCNKB COA8 COX10 COX14 COX20 COX6B1 COX8A CTNS CTSD EHHADH FAH FASTKD2 GPX3 HNF1B HNF4A IGF2R IGSF3 LRP2 MYO5B NAGLU NBAS OCRL PET100 SCN7A
SCO1 SLC12A3 SLC2A2 SLC34A1 TACO1

Gene set: Adult Fanconi Syndrome
Link: https://www.disgenet.org/browser/0/1/0/C0341703
